# PMC7690210 F1

Organism: Homo sapiens
Source: Enrichr library PFOCR Pathways 2023
Set type: genes read from a pathway figure of a published paper
Resource: https://pfocr.wikipathways.org/

Genes (11):
- C2 (complement C2)
- MASP2 (MBL associated serine protease 2)
- C5 (complement C5)
- TCN1 (transcobalamin 1)
- C6 (complement C6)
- C4A (complement C4A (Chido/Rodgers blood group))
- C4B (complement C4B (Chido/Rodgers blood group))
- MASP1 (MBL associated serine protease 1)
- C5AR1 (complement C5a receptor 1)
- C9 (complement C9)
- C3 (complement C3)

Study: PMC7690210
